FASTK mitochondrial RNA binding family (FASTK)
Homo sapiens, HGNC gene groups

References: PMID:20869947.

Identifier: HGNC group 1538

Members (6):
- FASTKD4 (FASTK mitochondrial RNA regulator 4)
- FASTKD3 (FASTK mitochondrial RNA regulator 3)
- FASTKD1 (FASTK mitochondrial RNA regulator 1)
- FASTKD2 (FASTK mitochondrial RNA regulator 2)
- FASTK (Fas activated serine/threonine kinase)
- FASTKD5 (FASTK mitochondrial RNA regulator 5)
